microRNA set: PTCH1
Species: Homo sapiens
Database: miEAA, miRTarBase mature

microRNAs (13):
- hsa-miR-500b-3p
- hsa-miR-212-3p
- hsa-miR-8485
- hsa-miR-218-5p
- hsa-miR-329-3p
- hsa-miR-449b-3p
- hsa-miR-548c-3p
- hsa-miR-1249-3p
- hsa-miR-362-3p
- hsa-miR-4530
- hsa-miR-424-5p
- hsa-miR-561-3p
- hsa-miR-4691-3p
